Gene set: ribonucleoside bisphosphate metabolic process
Species: Homo sapiens
Database: Harmonizome dataset GO Biological Process Annotations 2023
Description: The chemical reactions and pathways involving a ribonucleoside bisphosphate, a compound consisting of a nucleobase linked to a ribose sugar esterified with one phosphate group attached to each of two different hydroxyl groups on the sugar. (Gene Ontology, GO_0033875)
Link: http://amigo.geneontology.org/amigo/term/GO_0033875
Set type: biological process
Association: gene-biological process associations from curated gene annotations
Measurement: association by literature curation

Genes (26):
ACLY, ACSM2A, ACOT9, ACOT8, OXSM, ACSM4, ACOT1, ACAT1, ACSL6, ACSM2B, MLYCD, GLYAT, ACSM3, ACSM1, ACSM6, LOC344967, ACOT4, ACOT7, CROT, ACOT2, GPAT4, ACSF2, BAAT, ACOT12, ACOT6,
ACSM5
